asparagine
Homo sapiens, Harmonizome dataset GeneRIF Biological Term Annotations

Set type: biological term
Association: gene-biological term associations from literature-supported statements describing functions of genes
Measurement: association by literature curation

Genes (49):
- TLR9 (toll like receptor 9)
- PIP5K1C (phosphatidylinositol-4-phosphate 5-kinase type 1 gamma)
- LDLR (low density lipoprotein receptor)
- SLC24A2 (solute carrier family 24 member 2)
- TNFRSF17 (TNF receptor superfamily member 17)
- ITGA2B (integrin subunit alpha 2b)
- EPAS1 (endothelial PAS domain protein 1)
- ALOX12 (arachidonate 12-lipoxygenase, 12S type)
- HBB (hemoglobin subunit beta)
- AR (androgen receptor)
- ATF3 (activating transcription factor 3)
- PSENEN (presenilin enhancer, gamma-secretase subunit)
- SLCO1B1 (solute carrier organic anion transporter family member 1B1)
- RAB7A (RAB7A, member RAS oncogene family)
- SP3 (Sp3 transcription factor)
- CBL (Cbl proto-oncogene)
- EEF1A1 (eukaryotic translation elongation factor 1 alpha 1)
- MYOC (myocilin)
- CLEC2D (C-type lectin domain family 2 member D)
- XBP1 (X-box binding protein 1)
- DCD (dermcidin)
- BFSP1 (beaded filament structural protein 1)
- LGI1 (leucine rich glioma inactivated 1)
- NR1H4 (nuclear receptor subfamily 1 group H member 4)
- VHL (von Hippel-Lindau tumor suppressor)
- CASR (calcium sensing receptor)
- ITGB3 (integrin subunit beta 3)
- ATF6 (activating transcription factor 6)
- PAH (phenylalanine hydroxylase)
- ITGB2 (integrin subunit beta 2)
- TP53 (tumor protein p53)
- EP300 (EP300 lysine acetyltransferase)
- ERN1 (endoplasmic reticulum to nucleus signaling 1)
- ASNS (asparagine synthetase (glutamine-hydrolyzing))
- TDG (thymine DNA glycosylase)
- HIF1A (hypoxia inducible factor 1 subunit alpha)
- ATF5 (activating transcription factor 5)
- ABCG2 (ATP binding cassette subfamily G member 2 (JR blood group))
- SPINK1 (serine peptidase inhibitor Kazal type 1)
- SERPINA7 (serpin family A member 7)
- ITGAL (integrin subunit alpha L)
- SP1 (Sp1 transcription factor)
- KCNA1 (potassium voltage-gated channel subfamily A member 1)
- UGT3A1 (UDP glycosyltransferase family 3 member A1)
- ATF4 (activating transcription factor 4)
- APOB (apolipoprotein B)
- SLC6A4 (solute carrier family 6 member 4)
- GBA1 (glucosylceramidase beta 1)
- HIF1AN (hypoxia inducible factor 1 subunit alpha inhibitor)
